Gene set: Mouse Motor Cortex-cluster-Lamp5+ Egln3+ GABAergic Neuron 1
Species: Mus musculus
Database: Enrichr library Azimuth 2023
Set type: marker genes of a cell type
Resource: https://azimuth.hubmapconsortium.org/

Genes (9):
Ptprm, Nxph1, AC154782.1, Fbn2, Egln3, Itga8, Lamp5, Tafa1, Fgf13
